Organism: Gallus gallus
Source: Gene Ontology annotations
Aspect: molecular function
Evidence codes: IBA biological aspect of ancestor; IEA electronic annotation; IMP mutant phenotype; ISS sequence or structural similarity

Genes annotated directly (3):
- FYN: enables, IEA; IBA; ISS
- SYK: enables, IMP PMID:9697839; IEA
- MELK (maternal embryonic leucine zipper kinase): enables, IBA; IEA

Genes annotated directly: enables, IEA (16):
- ABL1
- ABL2
- BAZ1B (bromodomain adjacent to zinc finger domain 1B)
- BLK
- EIF2AK3 (eukaryotic translation initiation factor 2 alpha kinase 3)
- FER
- FES
- LYN
- MTOR (mechanistic target of rapamycin)
- PEAK1 (pseudopodium enriched atypical kinase 1)
- RIPK2 (receptor interacting serine/threonine kinase 2)
- STYK1
- TNK2
- WEE1 (WEE1 G2 checkpoint kinase)
- WEE2 (WEE2 oocyte meiosis inhibiting kinase)
- ZAP70 (zeta chain of T cell receptor associated protein kinase)

Genes annotated directly: enables, IEA; IBA (22):
- BMX
- BTK
- CSK (C-terminal Src kinase)
- FGR
- FRK
- HCK
- ITK (IL2 inducible T-cell kinase)
- JAK1 (Janus kinase 1)
- JAK2 (Janus kinase 2)
- JAK3 (Janus kinase 3)
- LCK
- MATK
- PKDCCA (protein kinase domain containing, cytoplasmic A)
- PKDCCB (protein kinase domain containing, cytoplasmic B)
- PTK2
- PTK2B
- PTK6
- SRC
- TEC
- TXK
- TYK2
- YES1

GO term: non-membrane spanning protein tyrosine kinase activity
Catalysis of the reaction: ATP + protein L-tyrosine = ADP + protein L-tyrosine phosphate by a non-membrane spanning protein.
Identifier: GO:0004715
Parent terms: is a protein tyrosine kinase activity
